Organism: Homo sapiens
Source: Harmonizome dataset PFOCR Pathway Figure Associations 2023
Set type: pathway

Genes (27):
- POSTN (periostin)
- ID3 (inhibitor of DNA binding 3)
- DKK1 (dickkopf Wnt signaling pathway inhibitor 1)
- DAAM1 (dishevelled associated activator of morphogenesis 1)
- CTNNB1 (catenin beta 1)
- VANGL2 (VANGL planar cell polarity protein 2)
- CFDP1 (chromatin remodeling protein CFDP1)
- AXIN1 (axin 1)
- BAD (BCL2 associated agonist of cell death)
- PLOD1 (procollagen-lysine,2-oxoglutarate 5-dioxygenase 1)
- ID1 (inhibitor of DNA binding 1)
- ID2 (inhibitor of DNA binding 2)
- KAZALD1 (Kazal type serine peptidase inhibitor domain 1)
- NKD2 (NKD inhibitor of Wnt signaling pathway 2)
- FOXO4 (forkhead box O4)
- HTRA1 (HtrA serine peptidase 1)
- GLIS1 (GLIS family zinc finger 1)
- AKT1 (AKT serine/threonine kinase 1)
- GLIS3 (GLIS family zinc finger 3)
- SIRT1 (sirtuin 1)
- ECSIT (ECSIT signaling integrator)
- SMAD1 (SMAD family member 1)
- LRP6 (LDL receptor related protein 6)
- NOS3 (nitric oxide synthase 3)
- WNT3A (Wnt family member 3A)
- GRN (granulin precursor)
- CREB1 (cAMP responsive element binding protein 1)

Set: PMC3196718__F4
Network of upregulated genes in C2C12 cells treated with rhBMP2 and rhBMP7 using the STRING 9.0 pathway analyzer (Pathway Figure Optical Character Recognition, )
Study: PMC3196718
Link: https://pfocr.wikipathways.org/figures/PMC3196718__F4.html
